Pre B-cell acute lymphoblastic leukemia
Homo sapiens, Enrichr library DisGeNET

Set type: genes associated with a disease
Resource: https://www.disgenet.org

Genes (22):
- IKZF1 (IKAROS family zinc finger 1)
- CSF2 (colony stimulating factor 2)
- CD34 (CD34 molecule)
- CCND1 (cyclin D1)
- PAX5 (paired box 5)
- BCR (BCR activator of RhoGEF and GTPase)
- CNTNAP1 (contactin associated protein 1)
- EWSR1 (EWS RNA binding protein 1)
- EVPL (envoplakin)
- CD19 (CD19 molecule)
- PBX1 (PBX homeobox 1)
- NR3C1 (nuclear receptor subfamily 3 group C member 1)
- TRBV20OR9-2 (T cell receptor beta variable 20/OR9-2 (non-functional))
- KAT2A (lysine acetyltransferase 2A)
- BLNK (B cell linker)
- ABL1 (ABL proto-oncogene 1, non-receptor tyrosine kinase)
- RORC (RAR related orphan receptor C)
- KAT2B (lysine acetyltransferase 2B)
- NRAS (NRAS proto-oncogene, GTPase)
- XBP1 (X-box binding protein 1)
- MTOR (mechanistic target of rapamycin kinase)
- MME (membrane metalloendopeptidase)
